Organism: Rattus norvegicus
Source: Rat Genome Database disease ontology annotations
Evidence codes: ISO sequence orthology

Genes annotated directly (2):
- Ndufs8 (NADH:ubiquinone oxidoreductase core subunit S8): ISO from OMIM; ISO from ClinVar PMID:15159508
- Tcirg1 (T-cell immune regulator 1, ATPase H+ transporting V0 subunit A3): ISO from ClinVar PMID:25741868

Disease: nuclear type mitochondrial complex I deficiency 2
A nuclear type mitochondrial complex I deficiency that has material basis in homozygous or compound heterozygous mutation in the NDUFS8 gene on chromosome 11q13.2.
Identifier: DOID:0112083
Synonyms: MC1DN2
Parent terms: is a autosomal recessive disease; is a nuclear type mitochondrial complex I deficiency
